# desmosterolosis

Organism: Mus musculus
Source: Alliance of Genome Resources disease annotations
Evidence codes: IEA electronic annotation; TAS traceable author statement

A lipid metabolism disorder characterized by multiple congenital anomalies, developmental delay, intellectual disability, and elevated levels of the cholesterol precursor desmosterol that has material basis in homozygous or compound heterozygous mutation in the DHCR24 gene on chromosome 1p32.

Associated genes (1):
- Dhcr24 (24-dehydrocholesterol reductase): implicated, TAS (Dhcr24<tm1c(EUCOMM)Wtsi>) PMID:33524375 | implicated via orthology, IEA based on DHCR24 (Hsa)

Identifier: DOID:0070654
Synonyms: DHCR24-related condition
Parent terms: is a autosomal recessive disease; is a syndromic intellectual disability; is a lipid metabolism disorder; is a Multiple Abnormalities
